# PRKACA

Organism: Homo sapiens
Source: Harmonizome dataset Hub Proteins Protein-Protein Interactions
Set type: hub protein
Association: protein-hub protein associations from aggregated protein-protein interaction data
Measurement: association by data aggregation

protein kinase, cAMP-dependent, catalytic, alpha. This gene encodes one of the catalytic subunits of protein kinase A, which exists as a tetrameric holoenzyme with two regulatory subunits and two catalytic subunits, in its inactive form. cAMP causes the dissociation of the inactive holoenzyme into a dimer of regulatory subunits bound to four cAMP and two free monomeric catalytic subunits. Four different regulatory subunits and three catalytic subunits have been identified in humans. cAMP-dependent phosphorylation of proteins by protein kinase A is important to many cellular processes, including differentiation, proliferation, and apoptosis. Constitutive activation of this gene caused either by somatic mutations, or genomic duplications of regions that include this gene, have been associated with hyperplasias and adenomas of the adrenal cortex and are linked to corticotropin-independent Cushing's syndrome. Alternative splicing results in multiple transcript variants encoding different isoforms. Tissue-specific isoforms that differ at the N-terminus have been described, and these isoforms may differ in the post-translational modifications that occur at the N-terminus of some isoforms. [provided by RefSeq, Jan 2015] (NCBI Entrez Gene Database, 5566)

Genes (435):
AANAT, ABCA1, ABCB1, ABCC9, ACACA, ACLY, ADCY3, ADCY5, ADCY9, ADD1, ADD2, ADRB1, ADRB2, AICDA, AKAP13, AKAP14, AKAP5, AKAP8, AKAP8L, AKAP9, AKIP1, ALOX5, ANK2, ANXA1, APC,
APOBEC3G, AQP2, AQP5, ARFGEF1, ARHGDIA, ARHGEF2, ARHGEF6, ARPP21, ASIC1, ASIC3, ATF1, ATF4, ATP1A1, ATP2B1, ATP6V1A, ATXN1, AURKA, AURKC, AVPR2, BAD, BCAM, BCL2, BCLAF1, BIRC5, BRAF,
BRSK2, BTRC, CACNA1A, CACNA1B, CACNA1C, CACNA1H, CACNB2, CACNG2, CAD, CAMKK1, CAMKK2, CAMP, CAPN2, CASP9, CAV1, CAVIN1, CBX3, CCDC88A, CCND1, CCR5, CD44, CD74, CDC25B, CDK16, CEBPB,
CETN1, CFTR, CHCHD3, CIITA, CLDN3, CLTC, CNP, CREB1, CREBBP, CREM, CRHR1, CRK, CRYAB, CSF2RB, CSK, CSNK1A1, CTNNB1, CTPS1, CUL5, CUX1, CYP17A1, CYTH4, DACT1, DAP3, DBN1,
DCX, DES, DMTN, DMWD, DNAJC5, DNM1L, DPYSL2, DRD1, DSP, DUOX1, ECH1, EEF2K, EGFR, EIF5B, EMD, EN2, EP300, ERBB2, ESPL1, ESR1, ETV1, ETV5, EZR, FLNA, FOS,
FPR2, FRAT1, FXYD1, FYN, GABRA1, GABRB1, GABRB3, GABRR1, GAD1, GAD2, GATA3, GATA4, GDNF, GFAP, GFPT1, GFPT2, GJA5, GJB1, GJD2, GLI1, GLI2, GLI3, GLRA1, GMFB, GNA13,
GNAZ, GNMT, GP1BB, GRIA1, GRIA2, GRIA4, GRIK1, GRIN1, GRIN2A, GRK1, GRK2, GRK7, GRM7, GSK3A, GSK3B, GSTA4, GUCY2D, GUSB, GYS1, H1-1, H3-3A, HAND1, HAND2, HCN4, HDAC1,
HDAC5, HDAC8, HEATR1, HLA-A, HMGCR, HMGN1, HMGN2, HNRNPD, HRH1, HSF1, HSP90AA1, HSPB1, HSPB6, HSPB8, HSPD1, HTT, HUWE1, IFNAR1, INPP5D, IQGAP1, IRF2, IRS2, ITCH, ITGA4, ITGB4,
ITPKA, ITPKB, ITPR1, ITPR2, KCNA4, KCNB1, KCND2, KCNH2, KCNJ1, KCNJ11, KCNJ12, KCNJ13, KCNJ2, KCNJ3, KCNJ4, KCNK18, KCNK3, KCNK9, KCNN2, KCNQ1, KDELR1, KIF23, KLF1, KSR1, LASP1,
LCK, LCP1, LIPE, LRP1, LRP6, LRRK2, LUZP1, MAP1B, MAP1LC3A, MAP2, MAP3K3, MAP4K1, MAPK1, MAPK3, MAPKAPK5, MAPT, MARCKS, MBP, MC4R, MCOLN1, MEF2C, MEF2D, MEP1B, MGMT, MIP,
MOS, MSN, MYBPC3, MYLK, MYOM2, NAXE, NCF1, NCOA3, NDRG1, NDUFS4, NEDD4L, NEFL, NEFM, NF2, NFATC1, NFE2, NFKB1, NHERF1, NHERF2, NIN, NMT1, NOLC1, NOS1, NOS3, NOXA1,
NPR1, NR3C1, NR5A2, NUFIP2, NUP85, PAH, PAK1, PAK4, PAK6, PDC, PDE10A, PDE11A, PDE3A, PDE3B, PDE4A, PDE4B, PDE4C, PDE4D, PDE4DIP, PDE5A, PDK1, PDPK1, PFKFB2, PFKFB3, PHKA1,
PHOX2A, PIN1, PIP5K1B, PJA2, PKD1, PKIA, PKIG, PLA2G1B, PLCB1, PLCB3, PLCG1, PLCL1, PLIN1, PLN, POU2F1, POU3F2, PPARGC1A, PPP1R12A, PPP1R14A, PPP1R14C, PPP1R17, PPP1R1A, PPP1R1B, PPP1R1C, PPP1R8,
PPP1R9A, PPP1R9B, PPP2R1A, PPP2R5D, PRKACA, PRKAR1A, PRKAR2B, PRKCQ, PRKD1, PSEN1, PSMC5, PTBP1, PTPN12, PTPN13, PTPN5, PTPN7, PTPRR, RAB5B, RACGAP1, RAF1, RANBP9, RAP1A, RAP1B, RAP1GAP, RARA,
RASGRF1, RASGRP3, RASSF1, RB1, RELA, RET, RGS10, RGS13, RGS14, RHOA, RIMS1, RPH3A, RPS19, RRAD, RSBN1, RXRA, RYR1, RYR2, SAT1, SDC1, SEC14L2, SERPINF1, SGK1, SI, SIK3,
SLC12A2, SLC23A2, SLC2A2, SLC2A4, SLC4A4, SMTNL1, SNAI1, SNAP25, SNAPIN, SORBS1, SOX9, SPTBN1, SRC, SREBF1, SRF, SRI, SRRM2, SSB, STK11, STK24, STMN1, STMN2, STRN4, SUFU, SUN2,
SYN1, SYN2, TAL1, TBXA2R, TCF3, TEAD1, TFAP2A, TGM2, TH, THOP1, TNNI3, TNP1, TNP2, TP53, TP53BP1, TPH1, TPH2, TPPP, TRIP10, TRPM8, TRPV1, TRPV4, TTN, UBXN7, UHRF1,
USP49, VASP, VAX2, VDR, VIM, VTN, WEE2, WT1, YAP1, YWHAZ

Link: http://www.ncbi.nlm.nih.gov/gene/5566
